Organism: Rattus norvegicus
Source: Rat Genome Database disease ontology annotations
Evidence codes: ISO sequence orthology

Genes annotated directly (1):
- Xrcc4 (X-ray repair cross complementing 4): ISO from OMIM; ISO from ClinVar PMID:16199547

Disease: SHORT STATURE, MICROCEPHALY, AND ENDOCRINE DYSFUNCTION
In this syndrome short stature and microcephaly are apparent at birth, and there is progressive postnatal growth failure. Endocrine dysfunction, including hypergonadotropic hypogonadism, multinodular goiter, and diabetes mellitus, is present in affected adults. (OMIM)
Identifier: DOID:9002620
Synonyms: SSMED; XRCC4-RELATED CONDITION
Parent terms: is a microcephaly; is a endocrine system disease; is a Dwarfism
